Therapeutic Target Database, literature-reported target

Drugs by highest clinical status
Investigative: (Z)-5-Benzylidene-2-thioxothiazolidin-4-one (inhibitor); (Z)-5-Octylidene-2-thioxothiazolidin-4-one (inhibitor); (Z)-5-Hexylidene-2-thioxothiazolidin-4-one (inhibitor); (Z)-5-Decylidene-2-thioxothiazolidin-4-one (inhibitor); (Z)-5-Butylidene-2-thioxothiazolidin-4-one (inhibitor)

Function: Could have a role in acetylating, and hence inactivating, the antitubercular drug isoniazid.
Class: Acyltransferase
Synonyms: NAT; N-acetyltransferase; Arylamide acetylase; AAC
Gene: NAT1; NAT2
Target: Arylamine N-acetyltransferase (NAT)
